IRE2
Homo sapiens, Harmonizome dataset Kinase Library Serine Threonine Kinome Atlas

endoplasmic reticulum to nucleus signaling 2 (NCBI Entrez Gene Database, 10595)

Set type: kinase
Association: substrate-kinase associations from high-thorughput phosphoproteomics data
Measurement: protein phosphorylation by PSPA

Genes (100):
- SPAG9 (sperm associated antigen 9)
- ORAI1 (ORAI calcium release-activated calcium modulator 1)
- GRIA1 (glutamate ionotropic receptor AMPA type subunit 1)
- HEXIM1 (HEXIM P-TEFb complex subunit 1)
- MCM4 (minichromosome maintenance complex component 4)
- EHBP1 (EH domain binding protein 1)
- CASP6 (caspase 6)
- NCF1 (neutrophil cytosolic factor 1)
- DMAP1 (DNA methyltransferase 1 associated protein 1)
- PLIN5 (perilipin 5)
- H1-10 (H1.10 linker histone)
- LBR (lamin B receptor)
- ARHGAP11A (Rho GTPase activating protein 11A)
- VRK2 (VRK serine/threonine kinase 2)
- CHD1 (chromodomain helicase DNA binding protein 1)
- IL2RA (interleukin 2 receptor subunit alpha)
- CDK13 (cyclin dependent kinase 13)
- CPSF7 (cleavage and polyadenylation specific factor 7)
- TRMO (tRNA methyltransferase O)
- MKI67 (marker of proliferation Ki-67)
- ATF2 (activating transcription factor 2)
- TRA2A (transformer 2 alpha homolog)
- KATNIP (katanin interacting protein)
- SCAF1 (SR-related CTD associated factor 1)
- TNRC6C (trinucleotide repeat containing adaptor 6C)
- SRSF4 (serine and arginine rich splicing factor 4)
- PPM1G (protein phosphatase, Mg2+/Mn2+ dependent 1G)
- PPM1H (protein phosphatase, Mg2+/Mn2+ dependent 1H)
- SELL (selectin L)
- CREBBP (CREB binding lysine acetyltransferase)
- SF3B1 (splicing factor 3b subunit 1)
- ADD1 (adducin 1)
- LDB1 (LIM domain binding 1)
- PRRC2C (proline rich coiled-coil 2C)
- ARVCF (ARVCF delta catenin family member)
- HPSE (heparanase)
- THOC5 (THO complex subunit 5)
- ORC2 (origin recognition complex subunit 2)
- RNMT (RNA guanine-7 methyltransferase)
- SRSF7 (serine and arginine rich splicing factor 7)
- SRSF3 (serine and arginine rich splicing factor 3)
- SRSF2 (serine and arginine rich splicing factor 2)
- SRC (SRC proto-oncogene, non-receptor tyrosine kinase)
- DOT1L (DOT1 like histone lysine methyltransferase)
- SHC1 (SHC adaptor protein 1)
- PTGDR2 (prostaglandin D2 receptor 2)
- RAB11FIP3 (RAB11 family interacting protein 3)
- ARGLU1 (arginine and glutamate rich 1)
- AMPH (amphiphysin)
- EIF4B (eukaryotic translation initiation factor 4B)
- OGFR (opioid growth factor receptor)
- CHERP (calcium homeostasis endoplasmic reticulum protein)
- TMEM134 (transmembrane protein 134)
- PHF2 (PHD finger protein 2)
- DRD2 (dopamine receptor D2)
- PRM2 (protamine 2)
- SUPT16H (SPT16 homolog, facilitates chromatin remodeling subunit)
- FHDC1 (FH2 domain containing 1)
- AHR (aryl hydrocarbon receptor)
- SYNE4 (spectrin repeat containing nuclear envelope family member 4)
- PSMD3 (proteasome 26S subunit, non-ATPase 3)
- ZCCHC17 (zinc finger CCHC-type containing 17)
- PTDSS1 (phosphatidylserine synthase 1)
- RBM25 (RNA binding motif protein 25)
- KDM1A (lysine demethylase 1A)
- SLC18A2 (solute carrier family 18 member A2)
- ZNF830 (zinc finger protein 830)
- PGBD3 (piggyBac transposable element derived 3)
- RIF1 (replication timing regulatory factor 1)
- NLGN4X (neuroligin 4 X-linked)
- HNRNPA3 (heterogeneous nuclear ribonucleoprotein A3)
- FXR2 (FMR1 autosomal homolog 2)
- AGAP3 (ArfGAP with GTPase domain, ankyrin repeat and PH domain 3)
- BCORL1 (BCL6 corepressor like 1)
- EPB41L4B (erythrocyte membrane protein band 4.1 like 4B)
- LEO1 (LEO1 component of Paf1/RNA polymerase II complex)
- KCNJ12 (potassium inwardly rectifying channel subfamily J member 12)
- KCNH2 (potassium voltage-gated channel subfamily H member 2)
- CDC25A (cell division cycle 25A)
- BARD1 (BRCA1 associated RING domain 1)
- CASR (calcium sensing receptor)
- PGM1 (phosphoglucomutase 1)
- KCNK12 (potassium two pore domain channel subfamily K member 12)
- NUMB (NUMB endocytic adaptor protein)
- TOPORS (TOP1 binding arginine/serine rich protein, E3 ubiquitin ligase)
- TWIST1 (twist family bHLH transcription factor 1)
- NOP58 (NOP58 ribonucleoprotein)
- SF1 (splicing factor 1)
- NIFK (nucleolar protein interacting with the FHA domain of MKI67)
- APC (APC regulator of Wnt signaling pathway)
- SRRM2 (serine/arginine repetitive matrix 2)
- PKD2 (polycystin 2, transient receptor potential cation channel)
- GNA15 (G protein subunit alpha 15)
- LMNA (lamin A/C)
- MORC2 (MORC family CW-type zinc finger 2)
- PRP4K (pre-mRNA processing factor kinase PRP4K)
- HSPB8 (heat shock protein family B (small) member 8)
- INCENP (inner centromere protein)
- IFI16 (interferon gamma inducible protein 16)
- RBM39 (RNA binding motif protein 39)
